GO term: Dsl1/NZR complex
Species: Saccharomyces cerevisiae S288C
Database: Gene Ontology annotations
Description: A multisubunit tethering complex, i.e. a protein complex involved in mediating the initial interaction between vesicles and the membranes with which they fuse, that is involved in trafficking from the Golgi apparatus to the ER. In Saccharomyces cerevisiae the Dsl1p complex contains Dsl1p, Tip20p, and Sec39p.
Identifier: GO:0070939
Synonyms: Dsl1p complex; NZR complex
Parent terms: is a vesicle tethering complex; is a endoplasmic reticulum protein-containing complex
Aspect: cellular component
Evidence codes: IBA biological aspect of ancestor; IDA direct assay; IEA electronic annotation; IPI physical interaction

Genes annotated directly (3):
- DSL1 (Dsl1p): part of, IPI with TIP20, SEC39 PMID:15958492; IDA PMID:19151722; IPI PMID:19151722; IBA
- SEC39 (Sec39p): part of, IPI with TIP20, DSL1 PMID:15958492; IDA PMID:19151722; IPI PMID:19151722
- TIP20 (Tip20p): part of, IPI with SEC39, DSL1 PMID:15958492; IDA PMID:19151722; IPI PMID:19151722; IEA; 1 more
